protein-disulfide reductase activity
Candida albicans SC5314, Gene Ontology annotations

Catalysis of the reaction: a protein with reduced sulfide groups = a protein with oxidized disulfide bonds.

Identifier: GO:0015035
Synonyms: peptide disulfide oxidoreductase activity; peptide disulphide oxidoreductase activity; protein disulfide oxidoreductase activity; protein disulfide-oxidoreductase activity; protein disulphide oxidoreductase activity
Parent terms: is a disulfide oxidoreductase activity; is a catalytic activity, acting on a protein
Child terms with annotated genes: flavin-dependent sulfhydryl oxidase activity (2); protein-disulfide reductase [NAD(P)H] activity (1)
Aspect: molecular function
Evidence codes: IBA biological aspect of ancestor; IEA electronic annotation; IMP mutant phenotype

Genes annotated directly (5):
- CAALFM_C101300WA (uncharacterized protein): enables, IEA; IBA
- CAALFM_C504340WA (protein disulfide isomerase): enables, IBA
- ERO1 (ER oxidoreductin): enables, IEA; IBA
- MIA40 (Mia40p): enables, IEA; IBA
- TRX1 (thioredoxin): enables, IMP PMID:20679492; IEA; IBA

Further genes annotated to more specific terms (3):
TRR1, ERV1, CAALFM_C701720WA
